TBX20 (T-box transcription factor 20)
Homo sapiens, ChEA3 tissue library, skin

Content: genes co-expressed with the factor in samples of this tissue

Co-expressed genes (300):
RP11-415I12.2, CT45A1, CT45A3, CT45A5, CT45A6, GATA4, MAGEA4, RP3-406C18.2, SOHLH2, PCDHB6, HOMER2P1, MED15P6, MAGEA2, DSCR4, CT45A7, XAGE1B, XAGE1A, QRFPR, RP11-341D18.5, CSAG2, MAGEA3, MAGEA11, LHX1, MGAT2P2, OR2W3,
HOXB4, ARL14EPL, CTD-2287O16.3, TEX36, IQCJ-SCHIP1, PAGE2, NKX2-5, NAA11, HBE1, PCDHB17P, CT45A10, MAGEA2B, RP11-218E15.1, RP11-761N21.2, OR51B5, PAGE5, HNRNPA2B1, AD000091.3, E2F6P3, RP11-365D9.1, MAGEA6, CYCSP6, NKX2-4, SLC25A24P2, MNX1,
GABRD, MAGEA12, CNR1, HSP90AA1, TENT5D, LA16C-60H5.7, HOXB8, UBBP4, AC015922.5, OR8G5, CSAG1, MANEAL, DACH1, CT83, WT1, CD70, ATP2B3, ADAM11, H2AB2, NCAPD3, GTSF1, RAVER1, IMPDH1P11, FOXR2, FRG2EP,
GSG1L2, MS4A13, CCER2, CSAG4, PSMA8, LRFN1, RP6-60B16.1, GPR88, RP11-702C7.1, RP5-1033H2.1, MGAT2P1, MARK2P10, VENTXP3, GRXCR1, RP11-566K19.9, CTC-523E23.10, LINC03052, TRAV40, RP3-400B16.2, C1QL2, RP1-57E3.1, VN1R76P, VDAC2P4, TAC3, ODF1,
ANP32CP, PRAMEF18, CTD-2151A2.2, RP11-718L23.1, AC009487.6, RP11-486E2.1, SLC25A15P3, PDIA2, OR13C3, PNMA8A, RP5-875O13.7, RP11-326L9.2, CTD-2525I3.8, GKN3P, GFI1, GTF3AP1, RPL7P11, IL2, RP11-424M22.1, TOMM20, KCND2, HNRNPA1, KCNH7, RP4-669B10.6, NBEAP3,
KRABD5P1, CNTN2, RP11-347H15.5, RP11-788M5.3, AC114783.1, NUCLEOLIN, RP11-271K11.1, AC087499.5, NKX6-1, HEPACAM2, RP11-528A10.1, TMBIM7P, E2F6P4, MTCO1P31, DARS2, CKS1BP3, PRDM13, CELA2B, SRRM5, RP11-335L23.2, SETP22, RP11-248E9.7, HNRNPU, XPOTP1, GPR156,
CYP4F34P, USH2A, NXF5, UBAP2L, SMC1A, SSX2B, CSAG3, SEZ6L, HOXB6, SAGE1, KCTD9P6, RPL12P9, CTAG1A, RP11-121C6.4, ATOH1, HOXD13, AC097533.1, SPTBN4, NBPF6, RPS2, RP11-167P23.4, RBFOX1, IGHVII-44-2, CHERP, CERS1,
C19orf81, MS4A12, UCHL5, CH507-42P11.1, CTB-88F18.4, IL13RA2, PRPF19, RPF2P1, PARP1, AVPR2, MCIDAS, OTOF, IGFN1, RP3-450M14.1, DUXAP8, MAGEA10, EIF3C, RUMY4, HIGD1AP5, CHRNA1, OR51AB1P, NKX2-2, PRKCSH, MAZ, OR51B4,
GSC, SLC25A1P1, CIMIP2C, RP11-146E13.5, CPLX2, VWA5B2, TRPM2, CTD-2012B7.1, PTENP1, DTL, RP4-785G19.2, ANP32A, POU4F1, PPIAP9, RP11-420O16.2, RP11-60C6.5, RLIMP2, SF3B3, RP11-312J18.5, FUS, HOXB9, FTSJ3, HSPD1, SCML2, CDC25A,
SALL4P7, TMEM74, CTAG1B, RP11-780M14.1, IGBP1P1, HNRNPM, EEF1A2, SERBP1, LONRF2, DPY19L2P1, OLIG3, HAUS6, EXO1, EIF5A, HEATR1, GTF2IP8, CTC-338M12.13, SPANXC, DHX9, ELAPOR2, CARMIL2, CT45A8, CH17-140K24.5, HOXB5, KCNJ4,
MTND1P28, LRTM2, AATF, STK25P1, RASSF8, HSPE1P3, CICP26, POLA1, RP11-550A18.1, DHFR, GGT4P, NKRF, PPAN-P2RY11, HMGA1P1, HMGN2P3, UNCX, RP11-326I11.1, MCM4, ZCCHC12, U2AF2, GBX1, PITPNM2, MYO3A, GGT8P, KHSRP,
CDX2, CPLX3, AC078899.3, SP9, BCOR, SLITRK1, KHDRBS1, AK2, TRIM74, RP11-183E9.2, QSOX2, DNMT1, ERVFRD-3, ISX, UBE2SP2, PCDHB7, ANP32AP1, SHISA8, AMOT, RPSA, HS6ST1P1, RNF40, TCOF1, PTBP1, SF3A1
